Organism: Homo sapiens
Source: Harmonizome dataset HPO Gene-Disease Associations
Set type: phenotype
Association: gene-phenotype associations by mapping disease genes to disease phenotypes
Measurement: association by data aggregation

Genes (3):
- FKBP14 (FKBP prolyl isomerase 14)
- KCNK9 (potassium two pore domain channel subfamily K member 9)
- TCOF1 (treacle ribosome biogenesis factor 1)

Gene set: cleft soft palate
Cleft of the soft palate (also known as the velum, or muscular palate) as a result of a developmental defect occurring between the 7th and 12th week of pregnancy. Cleft soft palate can cause functional abnormalities of the Eustachian tube with resulting middle ear anomalies and hearing difficulties, as well as speech problems associated with hypernasal speech due to velopharyngeal insufficiency. (Human Phenotype Ontology, HP_0000185)
Link: http://compbio.charite.de/hpoweb/showterm?id=HP:0000185
